# maltodextrin transmembrane transport

Organism: Pseudomonas aeruginosa PAO1
Source: Gene Ontology annotations
Aspect: biological process
Evidence codes: IBA biological aspect of ancestor

The directed movement of maltodextrin, any polysaccharide of glucose residues in beta-(1,4) linkage, across a membrane.

Genes annotated directly (1):
- PA2341 (maltose ABC transporter ATP-binding protein): involved in, IBA

Identifier: GO:0042956
Parent terms: is a dextrin transport
